Organism: Xenopus laevis
Source: Xenbase phenotype annotations

Genes whose perturbation gives this phenotype (2):
- lhx1.L (LIM homeobox 1 L homeolog): morpholino injection PMID:21215263
- lhx1.S (LIM homeobox 1 S homeolog): morpholino injection PMID:21215263

Phenotype: abnormal ventral trunk morphology
Any unspecified morphological anomaly of the ventral trunk, such as, for example, abnormal shape or colour.
Identifier: XPO:0107404
Synonyms: abnormal morphology of ventral trunk
